positive regulation of autophagy of mitochondrion
Rattus norvegicus, Gene Ontology annotations

Any process that activates or increases the frequency, rate or extent of mitochondrion degradation by autophagy.

Identifier: GO:1903599
Synonyms: up regulation of mitophagy; up-regulation of mitophagy; upregulation of mitophagy
Parent terms: is a positive regulation of autophagy; is a regulation of autophagy of mitochondrion
Regulates: positively regulates autophagy of mitochondrion
Child terms with annotated genes: positive regulation of mitophagy (26)
Aspect: biological process
Evidence codes: IBA biological aspect of ancestor; IMP mutant phenotype; ISO sequence orthology

Genes annotated directly (3):
- Bnip3 (BCL2 interacting protein 3): involved in, IMP PMID:23698117
- Camkk2 (calcium/calmodulin-dependent protein kinase kinase 2): involved in, ISO
- Fbxo7 (F-box protein 7): involved in, IBA

Further genes annotated to more specific terms (25):
- Ambra1 (autophagy and beclin 1 regulator 1)
- Atg7 (autophagy related 7)
- Atp5if1 (ATP synthase inhibitory factor subunit 1)
- Cdc37 (cell division cycle 37, HSP90 cochaperone)
- Cers1 (ceramide synthase 1)
- Dele1 (DAP3 binding cell death enhancer 1)
- Eif2ak1 (eukaryotic translation initiation factor 2 alpha kinase 1)
- Gba1 (glucosylceramidase beta 1)
- Gdf1 (growth differentiation factor 1)
- Hdac6 (histone deacetylase 6)
- Hk2 (hexokinase 2)
- Htt (huntingtin)
- Huwe1 (HECT, UBA and WWE domain containing E3 ubiquitin protein ligase 1)
- Irgm (immunity-related GTPase M)
- Mul1 (mitochondrial E3 ubiquitin protein ligase 1)
- Nod2 (nucleotide-binding oligomerization domain containing 2)
- Pink1 (PTEN induced kinase 1)
- Prkn (parkin RBR E3 ubiquitin protein ligase)
- Slc25a4 (solute carrier family 25 member 4)
- Slc25a5 (solute carrier family 25 member 5)
- Stub1 (STIP1 homology and U-box containing protein 1)
- Tomm7 (translocase of outer mitochondrial membrane 7)
- Ube2a (ubiquitin-conjugating enzyme E2A)
- Vdac1 (voltage-dependent anion channel 1)
- Vps13d (vacuolar protein sorting 13 homolog D)
